# cardiac nerve plexus

Organism: Mus musculus
Source: Alliance of Genome Resources curated wild-type expression
Aspect: anatomical structure

Genes expressed here (1):
- Sostdc1 (sclerostin domain containing 1): (TS28, knock-in reporter) PMID:23994639

Identifier: EMAPA:37460
Parent terms: is a autonomic nerve plexus
